Organism: Rattus norvegicus
Source: Rat Genome Database, Mammalian Phenotype annotations

Genes whose perturbation gives this phenotype (3):
- Ccnd1 (cyclin D1): PMID:12668975
- Ednrb (endothelin receptor type B): PMID:18683040
- Lpin1 (lipin 1): PMID:21715287

Further genes annotated to more specific terms (2):
Cdkn1b, Themis

Phenotype: increased cell proliferation
increase in the expansion rate of a cell population by cell division
Identifier: MP:0000351
Parent terms: is a abnormal cell proliferation
Child terms with annotated genes: increased T cell proliferation (1); increased mammary gland epithelial cell proliferation (1)
